LBX1-AS1
Homo sapiens, Enrichr library lncHUB lncRNA Co-Expression

Set type: genes whose expression correlates most with the named gene across public RNA-seq samples
Resource: https://amp.pharm.mssm.edu/lnchub/

Genes (100):
NEUROG1, PRLH, OLIG3, TBX5, CLEC4F, HBE1, CACNA1G, WNT6, TRDN, CDH15, ACTN3, B3GAT3, HBG2, SIX2, BHLHE22, IL26, PLA2G2C, GAS1, OR6K6, COMP, KREMEN2, FEZF2, EBF2, C1QL4, RRAD,
ISL2, MYL11, CRHR1, PLPP7, IQCF3, KLF14, INAFM1, OR10X1, MYL1, GCM2, CDH24, KRT9, HOXC9, TLE2, EN2, NRG2, TNNC2, MCM7, HELT, SEMA6C, P2RX6, TOR3A, TGFBR3L, PRG4, PRDM9,
LMNTD2, CPA4, MEOX2, NKX2-5, ALX4, OTOR, FAM204A, IL11RA, EBF3, ETV2, LBX1, RTN2, TMEM151A, C1orf185, CACNG1, TLE6, LHX2, KIF7, GRP, OR52A1, DMBX1, PRR9, LRRC73, DRAXIN, KAZALD1,
RARRES2, PANO1, IGF2, EIF4E1B, ITLN1, BSG, TPR, ANKRD35, CD160, HBG1, SNAPC2, HOXC11, DNAJC5G, MMP17, UQCC5, DLX4, ITLN2, TLX1, VAX2, BHLHE23, HES7, OBSL1, LINC02210-CRHR1, HAND1, SCX
